Organism: Homo sapiens
Source: Harmonizome dataset GO Biological Process Annotations 2023
Set type: biological process
Association: gene-biological process associations from curated gene annotations
Measurement: association by literature curation

Genes (12):
- GIGYF2 (GRB10 interacting GYF protein 2)
- MOV10 (Mov10 RNA helicase)
- DHX9 (DExH-box helicase 9)
- HELZ2 (helicase with zinc finger 2)
- PUM1 (pumilio RNA binding family member 1)
- MOV10L1 (Mov10 like RNA helicase 1)
- CELF1 (CUGBP Elav-like family member 1)
- AGO2 (argonaute RISC catalytic component 2)
- TARBP2 (TARBP2 subunit of RISC loading complex)
- HEXIM1 (HEXIM P-TEFb complex subunit 1)
- HELZ (helicase with zinc finger)
- DICER1 (dicer 1, ribonuclease III)

Gene set: post-transcriptional gene silencing
The inactivation of gene expression by a posttranscriptional mechanism. (Gene Ontology, GO_0016441)
Link: http://amigo.geneontology.org/amigo/term/GO_0016441
